# SLC6A14

Organism: Homo sapiens
Source: Harmonizome dataset Pathway Commons Protein-Protein Interactions
Set type: interacting protein
Association: protein-protein associations from low-throughput or high-throughput protein-protein interaction data
Measurement: association by data aggregation

solute carrier family 6 (amino acid transporter), member 14. This gene encodes a member of the solute carrier family 6. Members of this family are sodium and chloride dependent neurotransmitter transporters. The encoded protein transports both neutral and cationic amino acids. This protein may also function as a beta-alanine carrier. Mutations in this gene may be associated with X-linked obesity. A pseudogene of this gene is found on chromosome X.[provided by RefSeq, May 2010] (NCBI Entrez Gene Database, 11254)

Genes (13):
ACTN2 AKAP9 CAMK2A CAMK2B CAMK2D CAMK2G DLG4 GRIN1 GRIN2A GRIN2B GRIN2C GRIN2D NEFL

Link: http://www.ncbi.nlm.nih.gov/gene/11254
